Organism: Homo sapiens
Source: Enrichr library Rummagene transcription factors
Set type: gene sets mined from supplementary tables of open-access papers
Resource: https://rummagene.com/

Genes (635):
ACAT1, ACIN1, ACTB, ACTC1, ACTL6A, ACTL6B, ACTN4, ADAR, ADNP, AHDC1, AKAP17A, AKAP17BP, AKAP8, AKAP8L, ALB, ALYREF, AP2A1, AP2A2, AP2B1, AP2M1, API5, APRT, AQR, ARF1, ARGLU1,
ARID1A, ARID1B, ARID2, ASNS, ASPH, ATP1A1, ATP5F1A, BAG2, BAZ1B, BAZ2A, BCAS2, BCL7A, BCL7B, BCL7C, BCLAF1, BICRA, BICRAL, BOP1, BRD2, BRD3, BRD4, BRD7, BRD9, BUD13, BUD31,
CAAP1, CACTIN, CALR, CAP1, CAPRIN1, CBX1, CBX3, CBX5, CCAR1, CCDC12, CCDC6, CCDC86, CCT2, CCT4, CCT5, CCT6A, CCT7, CD2BP2, CDC40, CDC5L, CFL1, CHAMP1, CHD4, CHERP, CHTOP,
CIRBP, CKB, CLASRP, CLTA, CLTC, COIL, CORO2A, CP, CPSF7, CRNKL1, CSE1L, CTCF, CTNNBL1, CWC15, CWC22, DAZAP1, DBN1, DDB1, DDX17, DDX21, DDX23, DDX24, DDX39A, DDX39B, DDX3X,
DDX41, DDX46, DDX5, DDX50, DDX54, DDX56, DEK, DHX15, DHX16, DHX8, DHX9, DIDO1, DNAJA1, DNAJA3, DNM2, DOCK7, DPF1, DPF2, DSG1, DSG2, DYNC1H1, DYNLL1, EBNA1BP2, EDC4, EDF1,
EEF1A1, EEF1A1P5, EEF1D, EEF1G, EEF2, EFTUD2, EIF2S3, EIF2S3B, EIF3A, EIF3I, EIF4A1, EIF4A3, EIF4G1, EIF6, ELAVL1, EMSY, ENO1, EPHX1, EPPK1, EPRS1, ERH, ESS2, ETFA, EWSR1, EZR,
FAM120A, FARSA, FARSB, FASN, FAU, FBL, FIP1L1, FLG2, FMR1, FNBP4, FRG1, FTSJ3, FUBP1, FUBP3, FUS, FXR1, FXR2, FYTTD1, GANAB, GAPDH, GATAD1, GATAD2A, GATAD2B, GFPT1, GNL3,
GPATCH8, GRN, GTF2I, GTPBP4, H1-0, H1-10, H1-2, H1-4, H1-5, H2AC20, H2AC4, H2AC7, H2AC8, H2AZ2, H2BC13, H3-3A, H3-5, HBA1, HBA2, HCFC1, HDAC1, HDAC2, HMG20A, HMGA1, HMGB2,
HMGB3, HMGN2, HNRNPA0, HNRNPA1, HNRNPA1L2, HNRNPA1L3, HNRNPA2B1, HNRNPA3, HNRNPAB, HNRNPC, HNRNPCL1, HNRNPCL2, HNRNPCL4, HNRNPD, HNRNPDL, HNRNPF, HNRNPH1, HNRNPH2, HNRNPH3, HNRNPK, HNRNPL, HNRNPM, HNRNPR, HNRNPU, HNRNPUL2,
HOXB13, HP, HP1BP3, HPR, HRNR, HSP90AA1, HSP90AA4P, HSP90AB1, HSP90AB3P, HSP90B1, HSP90B2P, HSPA1B, HSPA5, HSPA8, HSPA9, HSPB1, HSPD1, IDH1, IK, ILF2, ILF3, INTS1, INTS13, INTS3, ISY1,
ISY1-RAB43, JUP, KDM4A, KDM5A, KHDRBS1, KHSRP, KIFC1, KPNA2, KPNB1, KPRP, LBR, LMNA, LMNB1, LMNB2, LONP1, LRRC59, LUC7L3, MACROH2A1, MAP1B, MAP2, MATR3, MAZ, MBD2, MBD3, MCM2,
MCM3, MCM4, MCM6, MCM7, MDC1, MDH2, MDK, MFAP1, MGA, MLF2, MLLT10, MORF4L1, MORF4L2, MPHOSPH8, MTA1, MTA2, MTA3, MTCL2, MTDH, MTHFD1, MYBBP1A, MYH9, MYL12A, MYL12B, MYL6,
NCBP3, NCOA5, NDRG1, NEXMIF, NFIX, NIPBL, NKAP, NKX2-1, NOLC1, NONO, NOP2, NOP56, NOP58, NPM1, NSF, NUCLEOLIN, NUDT21, NUMA1, OGT, P4HB, PA2G4, PABPC1, PABPC3, PABPN1, PARP1,
PAXBP1, PBRM1, PCBP1, PCBP2, PCNA, PCNT, PDIA3, PDIA4, PDIA6, PDS5A, PDS5B, PELP1, PES1, PHF10, PHF12, PHF14, PHF5A, PHF8, PHGDH, PKM, PLEC, PLRG1, PNN, POGZ, POLDIP3,
POLR2A, POLR2B, POLR2H, POLR2I, PPIA, PPIE, PPIG, PPIL1, PPP1CC, PQBP1, PRDX1, PRDX2, PRDX6, PRKDC, PRP4K, PRPF19, PRPF3, PRPF31, PRPF38A, PRPF4, PRPF40A, PRPF6, PRPF8, PRPS1, PSIP1,
PSMD11, PSPC1, PTBP1, PTBP3, PTMA, PUF60, RAD21, RALY, RAN, RBBP4, RBBP7, RBM10, RBM14, RBM14-RBM4, RBM15, RBM15B, RBM17, RBM22, RBM25, RBM3, RBM39, RBM4, RBMX, RCC1, RCC2,
RCOR3, RFX1, RNF2, RNPS1, RPF2, RPL10A, RPL11, RPL12, RPL13, RPL13A, RPL14, RPL15, RPL17, RPL18, RPL18A, RPL19, RPL21, RPL22, RPL23, RPL23A, RPL24, RPL26, RPL26L1, RPL27, RPL27A,
RPL28, RPL29, RPL3, RPL30, RPL31, RPL32, RPL34, RPL35A, RPL36A, RPL36AL, RPL37A, RPL37AP8, RPL38, RPL4, RPL5, RPL6, RPL7, RPL7A, RPL8, RPLP0, RPLP0P6, RPLP1, RPLP2, RPN1, RPRD2,
RPS10, RPS11, RPS12, RPS13, RPS14, RPS15A, RPS16, RPS17, RPS18, RPS19, RPS2, RPS20, RPS21, RPS23, RPS24, RPS25, RPS26, RPS26P11, RPS27, RPS27A, RPS28, RPS3, RPS3A, RPS4X, RPS5,
RPS7, RPS8, RPSA, RPSA2, RRP12, RRS1, RSF1, RSL1D1, RSRC1, RUVBL1, RUVBL2, SACK1H, SAFB, SAFB2, SAP18, SARNP, SART1, SCAF1, SEPTIN11, SEPTIN7, SEPTIN9, SERBP1, SF1, SF3A1, SF3A2,
SF3A3, SF3B1, SF3B2, SF3B3, SF3B4, SF3B5, SF3B6, SFPQ, SIN3A, SIN3B, SLC25A5, SLTM, SLU7, SMARCA2, SMARCA4, SMARCA5, SMARCB1, SMARCC1, SMARCC2, SMARCD1, SMARCD2, SMARCD3, SMARCE1, SMC1A, SMC3,
SMU1, SND1, SNRNP200, SNRNP40, SNRNP70, SNRPA1, SNRPC, SNRPD1, SNRPD2, SNRPD3, SNRPE, SNRPF, SNRPG, SNRPGP15, SNRPN, SNU13, SNURF, SNW1, SON, SPTAN1, SRP14, SRP9, SRRM2, SRRT, SRSF1,
SRSF10, SRSF2, SRSF3, SRSF4, SRSF5, SRSF6, SRSF7, SRSF9, SS18, SS18L1, STAU1, SUGP2, SURF6, SYF2, SYNCRIP, TAF4, TARDBP, TCP1, TFAM, TFIP11, THOC1, THOC2, THOC6, THRAP3, TKT,
TMPO, TOP1, TPM3, TPX2, TRA2A, TRA2B, TRERF1, TRIM28, TRIR, TSPYL1, TSPYL6, TUBA1B, TUBA1C, TUBB, TUBB2B, TUBB4B, U2AF1, U2AF2, U2SURP, UBL5, UHRF1, USP14, USP39, VARS1, VDAC2,
VEZF1, VGF, WBP11, WDR5, WTAP, XAB2, XRCC5, XRCC6, XRN2, YBX1, YLPM1, YTHDC1, YWHAZ, ZBTB2, ZBTB3, ZBTB35, ZBTB40, ZBTB7B, ZC3H11A, ZC3H11B, ZC3H13, ZC3H14, ZC3H18, ZFR, ZMAT2,
ZMYM3, ZMYM4, ZMYND8, ZNF318, ZNF326, ZNF346, ZNF592, ZNF638, ZNF687, ZNF691

Set: PMC7642293-41467 2020 19328 MOESM11 ESM.xlsx-20191030 AA iTop3Summary-GN TEAD1
Study: PMC7642293
